# large cell carcinoma

Organism: Caenorhabditis elegans
Source: Alliance of Genome Resources disease annotations
Evidence codes: IEA electronic annotation

A carcinoma that is composed of large, monotonous rounded or overtly polygonal-shaped cells with abundant cytoplasm.

Associated genes (2):
- F11E6.8 (Protein kinase domain-containing protein;Serine-threonine/tyrosine-protein kinase catalytic domain-containing protein): implicated via orthology, IEA based on MET (Hsa)
- pkc-2 (Protein kinase C;Protein kinase C-like 2): implicated via orthology, IEA based on PRKCA (Hsa)

Further genes annotated to more specific terms (8):
aat-1, aat-2, aat-3, acr-8, F38H4.4, F55F8.7, unc-38, unc-63

Identifier: DOID:4552
Synonyms: large cell carcinomas
Parent terms: is a carcinoma
Child terms with annotated genes: large cell neuroendocrine carcinoma (3); lung large cell carcinoma (8)
